# abnormal common carotid artery morphology

Organism: Mus musculus (genes given as human orthologs)
Source: Harmonizome dataset MPO Gene-Phenotype Associations
Set type: phenotype
Association: gene-phenotype associations from phenotyping studies of knockout mice
Measurement: association by various assays depending on phenotype

any structural anomaly of the left or right common carotid arteries which extend headward on each side of the anterior neck and deliver oxygenated nutrient filled blood from the heart to the head, neck and brain; the left originates in the arch of the aorta over the heart; the right originates in the brachiocephalic trunk, the largest branch from the arch of the aorta; each common carotid artery divides into an external and an internal carotid artery (Mammalian Phenotype Ontology, MP_0012729)

Genes (10):
- ALDH1A2 (aldehyde dehydrogenase 1 family member A2)
- CHD7 (chromodomain helicase DNA binding protein 7)
- CHRD (chordin)
- CRK (CRK proto-oncogene, adaptor protein)
- FBLN1 (fibulin 1)
- MRTFB (myocardin related transcription factor B)
- P2RX4 (purinergic receptor P2X 4)
- PAX3 (paired box 3)
- SEMA3C (semaphorin 3C)
- SIX1 (SIX homeobox 1)

Link: http://www.informatics.jax.org/searches/Phat.cgi?id=MP:0012729
